RNA accumulation
Nakaseomyces glabratus CBS 138, Candida Genome Database phenotype annotations

Abundance of a specified RNA or class of RNAs.

Identifier: APO:0000224
Parent terms: is a metabolism and growth
Aspect: observable

Genes whose perturbation gives this phenotype (1):
- SIR3 (chromatin-silencing protein SIR3): null, haploid, classical genetics PMID:15686568
